Organism: Homo sapiens
Source: ChEA3 tissue library, ovary
Content: genes co-expressed with the factor in samples of this tissue

Co-expressed genes (300):
LBX1, HGF, RP11-776K3.1, LHX8, HMGB3P18, MMRN1, SGCZ, PHC1, HOXB9, CXADRP3, MTND2P21, CH17-13I23.2, TYRP1, CA11, VMO1, DDX43P3, OR4C1P, ARMC9, CALHM4, PLPPR3, SLC25A22, CCER1, PRSS3P4, AC006026.9, AC092013.1,
UBTFL10, MAB21L2, NR2F1, SYPL2, COASY, CDC42EP5, CTD-2160D9.1, CIDEA, RP11-323I15.3, TEX15, RP11-12A20.12, GLI1, RP11-810K23.10, NES, AC055876.1, RCVRN, PGPEP1L, RP11-293I14.2, RP11-142I2.1, RIPPLY2, GNG8, ANO3, RP11-669B18.1, AP000648.6, PCOLCE,
HOXC10, KCNA3, VPREB1, RP11-219H23.2, RPS26P4, ARSB, NOVA1, RP11-75A9.1, CBX8, RPL29P3, RP11-459D22.1, TRBV26OR9-2, IGHV3OR16-9, HOXC6, SATB1, SOCS2, HTR2B, MEIOB, PLA2G3, CFH, RP11-578F21.10, FOXN4, HNRNPA3P16, RP11-485O14.1, CDC50B,
RNASEH1P1, HOXB5, RBM17P1, RP4-669P10.19, TBX2, CYSLTR2, RBM17P4, GOLGA8B, KAZALD1, IGHV1-45, APC, CCND2, GUSBP10, PDE1B, AC093084.1, MAB21L1, PRSS16, RP11-810K23.9, SIX1, DLX2, RPL7P2, SHISAL2B, CTD-2126E3.5, TFAMP2, ITPKA,
FERMT2, PEBP1P1, RP11-746P2.3, RPSAP72, AC010091.1, SPRY2, FZD8, RP11-846F4.11, ARMCX2, OR5M7P, HOXB6, CTC-260E6.2, BRINP3, AC104451.2, RP1-130L23.1, TUT4, TERF1P2, LINC00265-3P, PWWP2AP1, RPIA, DYNLL1P1, IGHV3-64, SCAF1, PLPP7, LIN28B,
CCDC8, COLGALT2, CNNM1, ZCCHC3, PTH2, FOXO1B, RWDD2A, SPACA6, ANP32BP2, ATP8B2, GJA1, FBP2, CPT1C, VDAC1P9, OR4K7P, ATP5MC2P3, NF1P8, RP11-666A1.4, DKKL1, QRSL1P2, DDR2, HTR1F, PTCH1, LIPG, FGFBP3,
IGHV1-68, RP11-589M4.4, ARF4P4, RP11-752G15.4, SLC10A4, PCDHA13, ZNF234, UTF1, FGF21, KREMEN2, ZAR1, MTND4P24, JAM3, EEF1A1P24, IGF2BP1, IGLC6, RP11-17M15.2, NUTF2P6, SUN3, ANKRD34A, AVIL, DLX1, C2CD4C, GFY, NME4,
RERGL, MEF2B, NAP1L3, LGI4, CCR1, IGKV2-30, PBX3, MSRB3, HOXB8, ALOX12P2, AC243734.1, BAHCC1, SLC5A6, RSU1, TENM3, AC007064.25, VN1R5, PPIEL, IGHV1-2, TDRD3, PPP1R9B, CATSPER4, IGHV7-27, GTF2H4, PAX9,
HBQ1, SNX18P5, FREM2, SERPINF1, LIN7B, RPS4XP3, ATP1A3, SELENON, OR5BH1P, GOLGA8M, RCOR2, RDH10, RP11-206L10.17, RP11-1166P10.8, PLCXD1, RP11-494O16.3, RSAD1, HMGN1P33, GSTM3P1, ZNF692, HBZ, OR7E110P, GNPNAT1, SRD5A1P1, PHGDH,
ELOVL4, GLUD2, RBPMS2, TRIM33, ZNF37CP, CIMAP1D, IGKV1-16, RPSAP63, LTBP4, SHISA7, EPOP, RNASEH1P2, GNL1, RP11-834C11.12, RP5-935K16.2, NPHP3-ACAD11, TRIB2, ADAM11, EVA1B, NTF4, HNRNPABP1, ABCD2, RP11-328P23.2, ITPRIPL1, UNC93B2,
SMCR8, EIF3F, HNRNPA1, LONP1, MED15P4, SLC39A3, HAPLN1, SLC25A23, BAGE5, SSBP4, ABCA7, RPS17P11, RPL23AP60, MAPK12, RP4-592A1.4, SCN9A, P2RY10BP, SLC35D1, KB-1269D1.8, ARMCX4, FHL3, SLIT2, CH17-248H7.2, SPIDR, HOXC8,
FPR1, LOC102724560, COL11A1, RP11-746P2.5, CTD-2587H24.4, PCK2, FAM219A, RP11-4M23.7, PAX4, LMNB1, ENTREP3, TUBB7P, ATP8A2P2, RTN2, CGB7, RBPMS, NOS3, RP11-298I3.5, IGLV1-36, PRKD3, TRGV1, MSX2P1, ZNF467, ARHGAP19, XRRA1

Transcription factor: CXXC4 (CXXC finger protein 4)
